Transcription factor: ZNF529 (zinc finger protein 529)
Species: Homo sapiens
Database: TFLink, small- and large-scale evidence

Targets (35):
ADA, ALDOA, ATF6B, ATP2C2, BIRC6, BRWD1, C1orf159, CELSR1, CWC25, DOCK2, DRG2, FEM1C, FRMD7, GFRA4, GJB6, GSTO1, HIVEP3, IL26, KAT8, MICAL2, MTO1, NOL6, OTOG, PEG10, SDC4,
SGCE, SLC25A6, SLC35A3, SUZ12, THRA, TRIM15, TTC1, WHRN, ZNF174, ZSCAN32
